ZNF451 (zinc finger protein 451)
Homo sapiens, ChEA3 tissue library, lung

Content: genes co-expressed with the factor in samples of this tissue

Co-expressed genes (300):
ZNF460, ZNF407, PHIP, ERCC6L2, ZNF254, CEP350, RIF1, HELZ, RANBP2, FRYL, NOTCH2NLA, ALMS1, ATM, BRWD1, BLTP1, XRN1, BDP1, ZNF678, MGA, MYSM1, CENPC, LTN1, TTC21B, AKAP9, MKLN1,
VPS13B, ZNF292, UBR1, USP45, KMT2C, LRIG2, CEP295, CHD9, ATAD2B, SETX, ZBED6, ZBTB37, PHF3, MTRNR2L1, TUT4, ATR, BAZ2B, MTRNR2L12, SPG11, UBR2, NBEAL1, CCNT2, GDAP2, ZNF141, EVI5,
ANKRD36B, BTAF1, ASH1L, ZNF91, SCAF8, LNPEP, SMG1P1, GPATCH2L, MTRNR2L8, RICTOR, BIRC6, LCOR, SPICE1, SP3, ATRX, POMK, STAG1, SNX13, DNAH14, TOR1AIP2, PRR14L, MARCHF7, DMXL1, SLF2, CPLANE1,
SMG1P3, SENP6, VCPIP1, DOP1A, EPC1, PTBP2, THADA, CRYBG3, RNF169, NCOR1, RC3H1, ATF7IP, ANKRD36, SF3B1, MON2, HERC1, RAPGEF6, MYCBP2, MTRNR2L11, USF3, ZZZ3, LRRTM2, LRCH3, NIPBL, ZNF782,
SON, DMTF1, MTR, PBRM1, ELK4, ZMYM2, UBR3, MBD5, ERCC6, PIKFYVE, SCAF11, PLLP, CHD6, ZNF644, RAB3GAP2, TULP4, ANKRD12, AGO3, GCC2, CCDC66, JMJD1C, RANBP17, PHF20L1, LRBA, UBR4,
MED13, TET2, COG5, TRAPPC8, APPBP2, MDM4, PAXBP1, CLASP2, USP15, PCNX1, PAPOLG, GOLGB1, TAS2R64P, TMEM14EP, REV1, FBXW7, SMCHD1, TNRC6B, DGKH, KDM5A, TRIP11, PIBF1, USP34, FNIP1, TUT7,
ZNF708, VPS13C, GAPVD1, ATG2B, BPTF, RP1-224A6.8, CEP192, CLASP1, ITPR2, BRAF, SUPT20H, TOGARAM1, ZNF441, INO80D, SENP5, SHPRH, NKTR, TBL1XR1, GCFC2, USP37, TTC3, SRBD1, ZNF417, FER, NRSN1,
MED23, SETD2, DNAJB14, N4BP2L2, ZNF776, NOL9, RP11-1023L17.1, APC, PCM1, PDS5B, CCDC186, CAPN7, SLC60A2, TBCK, RP11-160A9.3, PHC3, PSMD10P1, ZNF594, THOC2, DIS3, LYST, UTRN, WRN, RP11-829H16.5, NCOA2,
ACAP2, SYNRG, MTRNR2L6, ZNF107, RO60, ZBTB11, SCAPER, NUFIP2, PPP1R12A, EDRF1, ZFYVE16, SLC4A7, FBXL4, RP11-33B1.1, CHD2, MORC3, DST, DEPDC5, PIK3C3, REV3L, ZNF800, ANGEL2, CEP97, INTS6, UBN2,
ZNF808, WDFY3, RBM15, ZC3H11A, S100PBP, LPP, DDX6, CEP128, ZNF160, ELF2, SMC5, SMG1, ALG10B, ATXN1, FNBP4, RP11-568G11.4, CLOCK, EML4, DICER1, CTC-250P20.1, RBM39, CDK17, ZNF264, RP11-157K17.5, ZBTB24,
EMSY, LATS1, ARID1B, N4BP2, KMT2A, ZNF207, NPAT, MAP3K2, DENND1B, AAK1, RALGAPB, SZT2, WASHC4, RP11-210K20.6, RGPD5, TRPM7, HIVEP1, ZNF33A, CREB1, AFG2A, VPS13D, RP11-274B21.1, ZNF737, NF1, LIN7C,
PLCG2, PATJ, ZNF148, RBM12B, MDN1, CDK13, CBX5P1, FARP2, KRIT1, GPR52, PRDX3P4, ZNF81, EXOC1, KIAA0825, PGGT1B, CNTRL, ZNF680, NPHP3, ZNF736, ABCA5, SPIDR, ANKAR, RP11-21M7.2, TNKS, HOOK3
